GO term: fatty acid beta-oxidation
Species: Saccharomyces cerevisiae S288C
Database: Gene Ontology annotations
Description: A fatty acid oxidation process that results in the complete oxidation of a long-chain fatty acid. Fatty acid beta-oxidation begins with the addition of coenzyme A to a fatty acid, and occurs by successive cycles of reactions during each of which the fatty acid is shortened by a two-carbon fragment removed as acetyl coenzyme A; the cycle continues until only two or three carbons remain (as acetyl-CoA or propionyl-CoA respectively).
Identifier: GO:0006635
Parent terms: is a fatty acid catabolic process; is a fatty acid oxidation
Child terms with annotated genes: fatty acid beta-oxidation using acyl-CoA dehydrogenase (2); fatty acid beta-oxidation using acyl-CoA oxidase (1)
Aspect: biological process
Evidence codes: IBA biological aspect of ancestor; IDA direct assay; IEA electronic annotation; IGI genetic interaction; IMP mutant phenotype

Genes annotated directly (12):
- ANT1 (Ant1p): involved in, IMP PMID:11390660; IMP PMID:11566870; IEA; IBA
- DCI1 (putative dodecenoyl-CoA isomerase DCI1): involved in, IMP PMID:10381339; IBA; IEA
- ECI1 (dodecenoyl-CoA isomerase): involved in, IDA PMID:9813046; IDA PMID:9837886; IBA; IEA
- FAA2 (medium-chain fatty acid-CoA ligase FAA2): involved in, IMP (has input myristoyl-CoA) PMID:18757502
- FOX2 (bifunctional hydroxyacyl-CoA dehydrogenase/enoyl-CoA hydratase FOX2): involved in, IMP PMID:10497229; IMP PMID:1551874; IBA; IEA
- IDP3 (isocitrate dehydrogenase (NADP(+)) IDP3): involved in, IMP PMID:9452501
- MDH3 (malate dehydrogenase MDH3): involved in, IMP PMID:7628449
- POT1 (acetyl-CoA C-acyltransferase): involved in, IMP PMID:12819196; IBA
- POX1 (acyl-CoA oxidase): involved in, IMP PMID:12819196; IEA
- PXA1 (ATP-binding cassette long-chain fatty acid transporter PXA1): involved in, IGI with FAA2 (has input myristoyl-CoA) PMID:18757502; IBA
- PXA2 (ATP-binding cassette long-chain fatty acid transporter PXA2): involved in, IGI with FAA2, PXA1 (has input myristoyl-CoA) PMID:18757502; IBA
- TES1 (palmitoyl-CoA hydrolase): involved in, IMP PMID:19830908

Further genes annotated to more specific terms (2):
- AIM45 (Aim45p)
- CIR1 (Cir1p)
